Gene set: PMC8606211-MGG3-9-e1828-s006.doc-0-Supplemental Table 9 Common Genes Among SBP DBP PP And MAP DBP
Species: Homo sapiens
Database: Enrichr library Rummagene transcription factors
Study: PMC8606211
Set type: gene sets mined from supplementary tables of open-access papers
Resource: https://rummagene.com/

Genes (42):
ADPRM, ANGPTL7, ARG1, AS3MT, ATP6V0B, ATP6V0E2, BCL2A1, BORA, CHST14, CMKLR2, CNGB1, DNAJC17, EPHA4, FLVCR2, GARIN5B, GHRHR, GPR132, GTF2A1L, HAPLN1, HS6ST1, KLF17, MBD3, MRPL18, NAP1L1, NMS,
OR8D1, PFKFB3, PHGR1, PSMB3, QTRT2, RUFY3, SFXN4, SLC22A1, SLC35B2, STING1, STON1, STON1-GTF2A1L, THRB, TMEM220, TRIO, WIF1, ZNF580
